GO term: oxysterol binding
Species: Sus scrofa
Database: Gene Ontology annotations
Description: Binding to oxysterol, an oxidized form of cholesterol.
Identifier: GO:0008142
Parent terms: is a sterol binding
Aspect: molecular function
Evidence codes: IBA biological aspect of ancestor; IEA electronic annotation; ISS sequence or structural similarity

Genes annotated directly (2):
- INSIG2 (insulin induced gene 2): enables, ISS; IEA
- GPR183 (G protein-coupled receptor 183): enables, IEA; IBA

Genes annotated directly: enables, IEA (8):
TMEM97, SMO, LOC110255849, VMA12, GPR141B, GAS1, GPR141, INSIG1

Genes annotated directly: enables, ISS (4):
- VDAC2 (voltage dependent anion channel 2)
- EPHX1 (epoxide hydrolase 1)
- VDAC1 (voltage dependent anion channel 1)
- CAV1 (caveolin 1)
